MSpaaa
Caenorhabditis elegans, Alliance of Genome Resources curated wild-type expression

embryonic cell

Identifier: WBbt:0005933
Parent terms: is a embryonic cell

Genes expressed here (6):
- elt-6 (Transcription factor elt-6): (Nematoda Life Stage, in situ reporter) PMID:11532911
- med-1 (GATA-type domain-containing protein): (Nematoda Life Stage, in situ reporter) PMID:11463373
- pha-4 (Defective pharyngeal development protein 4): (Nematoda Life Stage, immunohistochemistry) PMID:9649499
- hlh-2 (Helix-loop-helix protein hlh-2): (Nematoda Life Stage, immunohistochemistry) PMID:9187144
- egl-43 (Zinc finger protein egl-43): (Nematoda Life Stage, in situ reporter) PMID:24039608
- egl-18 (Putative transcription factor egl-18): (Nematoda Life Stage, in situ reporter) PMID:11532911
